Mansonelliasis
Homo sapiens, Enrichr library Rare Diseases AutoRIF Gene Lists

Set type: genes associated with a disease
Resource: https://amp.pharm.mssm.edu/geneshot/

Genes (27):
- ABO (ABO, alpha 1-3-N-acetylgalactosaminyltransferase and alpha 1-3-galactosyltransferase)
- APC (APC regulator of Wnt signaling pathway)
- CAD (carbamoyl-phosphate synthetase 2, aspartate transcarbamylase, and dihydroorotase)
- CCL17 (C-C motif chemokine ligand 17)
- CCL22 (C-C motif chemokine ligand 22)
- CCL3 (C-C motif chemokine ligand 3)
- CCL4 (C-C motif chemokine ligand 4)
- CCR1 (C-C motif chemokine receptor 1)
- CCR5 (C-C motif chemokine receptor 5)
- CD4 (CD4 molecule)
- CHAD (chondroadherin)
- CXCL8 (C-X-C motif chemokine ligand 8)
- ENTPD1 (ectonucleoside triphosphate diphosphohydrolase 1)
- ITCH (itchy E3 ubiquitin protein ligase)
- MAK (male germ cell associated kinase)
- MARCO (macrophage receptor with collagenous structure)
- MARS1 (methionyl-tRNA synthetase 1)
- MFF (mitochondrial fission factor)
- MIP (major intrinsic protein of lens fiber)
- MSC (musculin)
- PALM (paralemmin)
- PIP (prolactin induced protein)
- PIR (pirin)
- PRL (prolactin)
- RHO (rhodopsin)
- SKI (SKI proto-oncogene)
- TNF (tumor necrosis factor)
